Organism: Saccharomyces cerevisiae S288C
Source: Alliance of Genome Resources disease annotations
Further genes annotated only to more specific terms: 1360
Evidence codes: IEA electronic annotation; ISS sequence or structural similarity

Associated genes (7):
- ACO1 (aconitate hydratase ACO1): implicated, ISS based on ACO2 (Hsa) PMID:25351951
- CSC1 (Csc1p): implicated via orthology, IEA based on Tmem63 (Dme)
- ISW1 (chromatin-remodeling ATPase ISW1): implicated via orthology, IEA based on Iswi (Dme)
- ISW2 (DNA translocase): implicated via orthology, IEA based on Iswi (Dme)
- PHM7 (Phm7p): implicated via orthology, IEA based on Tmem63 (Dme)
- RSN1 (Rsn1p): implicated via orthology, IEA based on Tmem63 (Dme)
- SOD2 (superoxide dismutase SOD2): implicated via orthology, IEA based on SOD2 (Hsa)

Disease: central nervous system disease
A nervous system disease that affects either the spinal cord (myelopathy) or brain (encephalopathy) of the central nervous system.
Identifier: DOID:331
Synonyms: central nervous system diseases; central nervous system disorder; CNS Disease; CNS disorder
Parent terms: is a nervous system disease
Child terms with annotated genes: autoimmune disease of central nervous system (20); endocrine-cerebro-osteodysplasia syndrome (1); hyperekplexia (2); ocular motility disease (25); quadriplegia (1); neurodegenerative disease (636); spinal cord disease (195); movement disease (278); paraplegia (43); encephalomyelitis (8); Central Nervous System Infections (11); Central Nervous System Neoplasms (102); brain disease (1226); meningitis (1)
